Transcription factor: ZNF114 (zinc finger protein 114)
Species: Homo sapiens
Database: ChEA3 tissue library, circulatory
Content: genes co-expressed with the factor in samples of this tissue

Co-expressed genes (300):
PLEKHS1, TTC22, ONECUT3, KB-1980E6.2, CCT6B, FFAR2, PCDHB1, SKIDA1, CHST5, KCNG4, ZNF99, LYPD5, RP11-113I24.1, ARHGEF26, HOMER2, ADD2, HNF4A, AICDA, MEFV, MTHFD2P1, CNDP1, CTD-2369P2.10, SLC35F1, SIX3, PDZD7,
RP1-296G17.3, ARX, SLITRK2, RIC8B, AMER3, RP11-15G8.1, NOG, ELAVL3, AC013474.4, APOOL, MYO3B, EEF1A1P31, OR9Q1, PPIL6, SPATA17, RP13-93L13.2, LIN52, PLD5, AC006509.7, AC002429.5, ANKS1B, CNEP1R1, CCNB3P1, SLC60A2P1, HMGN2P17,
MARCHF6, LLNLF-187D8.1, GJD2, SLC25A45, SLC25A48, SYT12, CRB1, ABC13-47656900H15.1, RP11-492D6.3, RP5-928E24.4, ARID3A, RP11-480I12.9, CNR2, RP11-629F19.1, Z97634.3, RP11-354K4.1, BICDL2, CTC-479C5.12, MIX23, DCD, UNGP1, PER2, LYPD4, CIROZ, FZD5,
ZNF688, GRM3, STK31, PCDHA5, LGI1, EFCAB11, GGT6, UBTFL9, OR51E2, UBTFL11, TTC39C, AC073055.2, NEK8, PDGFA, RIPPLY3, RPS13P2, PATJ, RP11-154D6.2, AC003045.1, AC006133.3, AC012497.2, AC073987.2, BPY2, BPY2B, BPY2C,
CA5AP1, CTB-14A14.1, CTD-2526A2.6, DEFB128, DUSP21, GPM6BP3, GSTA6P, IGLVV-66, LRRC34P1, MARK2P12, MED15P4, MTCO2P25, MTND4LP10, MTND4P18, OR2AH1P, OR2T27, OR4A2P, OR4G4P, PIGPP4, RP1-32I10.11, RP1-37N7.6, RP11-113D6.9, RP11-159K7.1, RP11-169E6.3, RP11-268P4.2,
RP11-419C19.1, RP11-432M8.17, RP11-536P16.8, RP11-655G22.2, RP11-775E10.1, RP11-983G14.2, RP13-34L8.7, RPSAP34, TBC1D3P4, TP53TG3GP, TRIM60P15, TUBB4BP4, VN1R34P, WI2-88277B6.1, SENP7, IBA57, IQCN, PHACTR3, CELF5, ANKRD36BP1, DCLRE1C, BTN3A2, TTLL2, MIXL1, ZDHHC8BP,
FAM124A, THRB, SCYL3, LRRC4C, METTL2A, GCM1, TTPA, WDR36, SLC7A9, PPM1N, FAM76A, ARF6, PCNX2, HTATSF1P1, RP1-190J20.2, ABC7-42418200C9.1, RP11-484L7.1, EIF5AP2, DLX6, AC091493.1, CTSW, KLHDC7A, NUTF2, TBX6, ZNF280B,
IFNL3P1, GBP1P1, RPS3AP46, SLC3A1, ADH6, AC004386.4, CNOT9, GPR157, KAT7, ARHGAP44, PNPLA1, RP11-617J18.1, NKX3-1, LCMT2, CICP27, RP11-10F11.3, GRIN2A, TCF24, LDLRAD1, BCL11A, CACNA1E, ZNF268, ADAM29, BCDIN3D, TBXA2R,
POTEI, CDKL1, TBR1, AC013470.8, SLC17A8, KCNJ14, POU2F3, AFMID, NMD3, G6PC2, ASIC2, CNOT7, ITPRIPL1, DDX25, ZBTB8B, CTD-2521M24.4, OPRK1, CST9LP1, LCE6A, RP11-554D14.5, RP11-69A21.2, CRIPT, TAT, AC000367.1, PAN3,
TRIM72, PXYLP1, RP11-503N18.5, LRTM1, NR6A1, RP11-401N16.2, OR7E162P, LPIN3, DCAF4L1, GEMIN6, UPK3BL1, SOCS2, ABC7-481722F1.1, AC003958.1, AC005034.2, AC009892.5, AC026185.1, AC134915.1, AZGP1P2, CTD-2206N4.1, DEFB117, GUSBP10, IGHV3OR16-6, IGHV7-40, IGLV1-41,
KRT41P, KRTAP1-4, NMS, OR2H4P, OR4A48P, OR4R2P, OR51A2, OR51N1P, OR5J7P, OR6C69P, PRAMEF25, RP1-209B9.2, RP1-249C1.1, RP1-91N13.1, RP11-1137G4.5, RP11-21I4.4, RP11-248B24.5, RP11-265D19.7, RP11-289I10.3, RP11-393I23.3, RP11-432M8.14, RP11-498E11.2, RP11-536P16.4, RP11-550A9.1, RP11-554L12.3,
RP11-666A1.7, RP11-740N7.3, RP11-745K9.2, RP11-97F8.1, RP4-551E13.2, RPS28P8, RPS29P24, SLC2A13P1, VPREB1, DPP6, POLD3, TPM4P1, FAR2P1, RPL23AP87, VDAC1P8, CFAP251, C1orf167, ZNF462, ST8SIA1, CRIPTO3, FUT2BP, LILRA5, PGBD5, FAM110D, SOX11
